# Tetrahydrobiopterin

Organism: Homo sapiens
Source: Harmonizome dataset HMDB Metabolites of Enzymes
Set type: metabolite
Association: protein-metabolite associations by manual literature curation
Measurement: association by literature curation

Genes (14):
GCH1 GCHFR NOS1 NOS2 NOS3 PAH PCBD1 PTS QDPR SPR TH TPH1 TPH2 TYR

Link: http://www.hmdb.ca/metabolites/HMDB00027
